# N-Propionyl-sulfanilsaeure-amid

Organism: Homo sapiens
Source: Probes & Drugs

Targets (6):
- CA1 (carbonic anhydrase 1): biochemical pActivity 4.71
- CA12 (carbonic anhydrase 12): biochemical pActivity 7.25
- CA2 (carbonic anhydrase 2): biochemical pActivity 6.63
- CA4 (carbonic anhydrase 4): biochemical pActivity 5.58
- CA5A (carbonic anhydrase 5A): biochemical pActivity 6.68
- CA9 (carbonic anhydrase 9): biochemical pActivity 6.97
